microRNA set: AC007040.6
Species: Homo sapiens
Database: miEAA, NPInter mature

microRNAs (4):
hsa-miR-25-3p, hsa-miR-363-5p, hsa-miR-92a-1-5p, hsa-miR-92b-3p
